congenital nonspherocytic hemolytic anemia 3
Danio rerio, Alliance of Genome Resources disease annotations

A congenital nonspherocytic hemolytic anemia that has material basis in homozygous or compound heterozygous mutation in the AK1 gene on chromosome 9q34.

Identifier: DOID:0051004
Synonyms: ADENYLATE KINASE DEFICIENCY; CNSHA3; Hemolytic Anemia due to Adenylate Kinase Deficiency
Parent terms: is a autosomal recessive disease; is a congenital nonspherocytic hemolytic anemia
Evidence codes: IEA electronic annotation

Associated genes (1):
- ak1 (adenylate kinase 1): implicated via orthology, IEA based on AK1 (Hsa)
